DPF3 (double PHD fingers 3)
Homo sapiens, ChEA3 tissue library, lymphatic

Content: genes co-expressed with the factor in samples of this tissue

Co-expressed genes (300):
TRDC, ZFP36L1, RP11-217O12.1, ACTG1P14, IL23R, KLRF2, KRT86, LIF, TEC, PDE6G, RP11-204C16.4, CSF2, LST1, CD200R1, CATSPER1, IL4I1, PTPN7, IFITM2, TES, KB-1396H2.2, TNFSF11, KRT81, SLC61A1, XCL2, PTGDR,
TXK, TMIGD2, IFITM1, STK26, SPDYE11, GIT2, GOT2P3, TRGC1, SH2D1B, IL2RG, ATF7IP2, CALHM2, YWHAZ, ARHGAP9, ATP5F1EP2, XCL1, RP11-599B13.6, CAPG, TAPBP, BCAS1, PIGM, CD300LF, STK17B, SMAP1, CTC-512J14.7,
INPP5B, SCYL3, KRT83, EEF1A1P3, GPR68, TMEM229B, TSPYL4, PPCDC, POM121L14P, CRACR2A, RAB37, KLRB1, TTC31, FAM120B, RAC2, RP11-16E23.4, TBC1D31, IPCEF1, POTEKP, SLA, ARHGAP15, WDFY2, SPDYE8, UBE3B, EMBP1,
RAPGEF6, SPINK2, CTAGE11P, CBX3P5, CD300C, SPN, TRIM21, BMS1P16, OR7M1P, FSD1, RABIF, IL18R1, TNFSF10, AC017035.2, SPDYE21, PIM2, CDC42, SIGLEC7, RARG, MTND5P2, KIT, SLC35D1, EMP3, PRAM1, CD164,
ENPP1, GREM1, ELAPOR1, SPDYE9, FCER1G, TOX, LA16C-3G11.7, CEP83, RPA2, SRRM1P3, CD47, GOLGA8O, UBIAD1, RP11-5N19.3, TNFRSF4, RPL5P13, NCR1, TSPAN32, HSH2D, RP11-12M9.4, PRH1, UCP2, CNOT9, NHERF1, STN1,
ABHD15, AC092566.1, AP000350.10, MAPKAPK3, RP11-705C15.2, CFL1, SLC25A40, ATP8B4, HOPX, COX10, RP11-420H19.3, MAML1, FXYD5, CD58, GOLGA8K, ELOVL1, POU6F2, RP3-355L5.3, PTPRCAP, DCUN1D1, SLC25A35, RP4-742C19.12, ACTG1P21, CDK2AP2, TNFSF4,
TNF, GAB3, CLIC1, COL4A4, DCAF11, MOB3A, HLA-H, ENTPD1, AP004289.2, RPA1, RPL31P33, RORC, GLIPR2, TEX30, ABRACL, CKLF, OSTF1, PSME2P2, UBAC2, CYB561D2, SNRPEP2, ACTBP1, RP11-452D12.1, CELF2, RP3-497J21.1,
ARL6IP5, RP3-323K23.3, MYL12A, PIGS, TIAM1, POLR2G, ACTB, TRGV9, TOR1A, HCFC1, TSPAN31, ALDOAP2, DCAF4, DHX35, B9D2, BTBD9, OSM, LEKR1, STAMBPL1, CTSW, VWA5A, JAGN1, TCTA, MRTFA, ZNF81,
UEVLD, BACC1, PLD6, CLNK, ITGAM, CAPN12, RAP1B, KRT85, IFNL1, LCP1, CALM1P1, MYD88, ID2, STMP1, TNFSF14, HSPE1-MOB4, ACSBG1, ACTG1P23, ZNF16, MARCHF6, CCDC97, S100A4, AC141586.5, CCR6, UBB,
TBR1, YWHAZP6, MRPS36P1, LRTM1, TRAFD1, KLRC1, IKBKE, RP11-295B17.6, IL17RE, ATAD2B, ZNF687, SLC4A10, RP11-178C3.1, CTD-3214H19.4, IL16, FUT7, RUNX2, PTK2B, SH2D3C, ACTG1P11, ACTG1P2, EIPR1, PLEKHN1, WDR83OS, FYTTD1,
ALG12, IST1, NCALD, B3GNT7, EFCAB8, SRP72P2, CTD-2013N17.1, FIBP, FIG4, GALE, BMP8B, STAP1, RP1-131F15.2, ACOT8, SH3BGRL3, PTPN4, NRM, CRB1, CMTM6, CD52, SF3A3P2, SELPLG, CTA-313A17.3, SRGAP3, ELOVL6,
GALC, CDC42P2, TNFRSF18, ZBTB16, RP3-415N12.1, MRPL48, ACTBP7, NCR3, RP11-460E7.8, UPK3BP1, AC006033.22, BIN2, RP4-738P11.3, YWHAEP7, BMAL1, MAP3K7, CYP24A1, LIN52, DAZAP2, FAM217B, ATP10A, ESYT1, PPP2R5D, POGLUT2, ASTE1
